# Rheaume Et al.Nat Commun.8 Retina Mouse

Organism: Mus musculus
Source: Enrichr library CellMarker 2024
Set type: marker genes of a cell type
Resource: http://bio-bigdata.hrbmu.edu.cn/CellMarker/

Genes (11):
- Ccn4 (cellular communication network factor 4)
- Cdh9 (cadherin 9)
- Fam89a (family with sequence similarity 89, member A)
- Gpr39 (G protein-coupled receptor 39)
- Mkrn2os (makorin, ring finger protein 2, opposite strand)
- Myl4 (myosin, light polypeptide 4)
- Otos (otospiralin)
- Rnase12 (ribonuclease, RNase A family, 12 (non-active))
- Saa1 (serum amyloid A 1)
- Spon1 (spondin 1, (f-spondin) extracellular matrix protein)
- Tg (thyroglobulin)
